neuromuscular junction disease
Homo sapiens, Alliance of Genome Resources disease annotations

A neuromuscular disease that is characterized by the disfunction of conduction through the neuromuscular junction.

Identifier: DOID:439
Synonyms: neuromuscular junction diseases; Neuromuscular Junction Disorder; neuromuscular junction disorders; Neuromuscular Junction Toxic Disorders; Neuromuscular Transmission Disorder; neuromuscular transmission disorders
Parent terms: is a neuromuscular disease
Child terms with annotated genes: Lambert-Eaton myasthenic syndrome (3); congenital myasthenic syndrome (35); myasthenia gravis (30)
Evidence codes: IEA electronic annotation

Associated genes (5):
- IDH3A (isocitrate dehydrogenase (NAD(+)) 3 catalytic subunit alpha): implicated via orthology, IEA based on Idh3a (Dme)
- SYT1 (synaptotagmin 1): implicated via orthology, IEA based on Syt1 (Dme)
- SYT2 (synaptotagmin 2): implicated via orthology, IEA based on Syt1 (Dme)
- SYT5 (synaptotagmin 5): implicated via orthology, IEA based on Syt1 (Dme)
- SYT8 (synaptotagmin 8): implicated via orthology, IEA based on Syt1 (Dme)

Further genes annotated to more specific terms (59):
ARPC5 MYO9A COL13A1 AGRN ADRB2 IL2RB COLQ IL2RA CTSL CHRNA4 C3 SLC25A1 ACHE CHRNA1 IL4R DPAGT1 CFB VAMP1 SLC18A3 CACNA1A MYOG CXCR3 C2 CXCL9 HLA-DRB1
ESR2 SLC5A7 SNAP25 CACNA1B ALG14 CNTN1 C6 PTPN22 CHRNB2 CHRNA2 HLA-DQA1 GFPT1 HLA-DQB1 CXCL10 IL15 FAS CAST DOK7 SCN4A CHAT PREPL LRP4 CTSV CHRM1 ALG2
IL23R CHRNE CHRNB1 CHRNB3 CD40LG RAPSN CHRNA5 CHRND MUSK
